TFIIH-class transcription factor complex binding
Homo sapiens, Gene Ontology annotations

Binding to a general RNA polymerase II transcription factor belonging to the TFIIH complex, one of the factors involved in formation of the preinitiation complex (PIC) by RNA polymerase II.

Identifier: GO:0001097
Synonyms: TFIIH-class transcription factor binding
Parent terms: is a RNA polymerase II general transcription initiation factor binding
Aspect: molecular function
Evidence codes: IBA biological aspect of ancestor; IDA direct assay

Genes annotated directly (3):
- GTF2E2 (general transcription factor IIE subunit 2): contributes to, IBA
- HNRNPU (heterogeneous nuclear ribonucleoprotein U): enables, IDA PMID:10490622
- TAF7 (TATA-box binding protein associated factor 7): enables, IDA PMID:18391197
